# Immune Deficiency Disease

Organism: Rattus norvegicus
Source: Rat Genome Database disease ontology annotations
Evidence codes: IMP mutant phenotype

Genes annotated directly (4):
- Il2rg (interleukin 2 receptor subunit gamma): IMP PMID:29688994
- Rag1 (recombination activating 1): IMP PMID:29688994
- Rag1<em1Ang>: IMP PMID:29688994
- Il2rg<em1Ang>: IMP PMID:29688994

Identifier: DOID:9004654
Parent terms: is a primary immunodeficiency disease
